Organism: Homo sapiens
Source: ChEA3 tissue library, muscle
Content: genes co-expressed with the factor in samples of this tissue

Co-expressed genes (300):
TUBB8, NOL4, BEND4, SALL1, WNK3, RFX6, GLT6D1, ORC6, TCERG1L, ONECUT1, GRIN2A, GARIN3, E2F5, CNNM1, COPS7B, TRIM71, ILDR2, PRSS16, ZBBX, CFAP43, FBXO47, ARID3B, SYCP2L, KIAA1958, HTR2C,
KRTAP24-1, ISL1, TESMIN, CIR1P2, HACD3, ADCY10, NRG3, SEPTIN3, FOXI3, FOXA3, ALDH7A1, ADGRV1, C9orf57, NKX1-2, PCLO, MAST1, RP11-64C12.3, MAS1, GNGT1, SPTSSB, KIF5C, RAB11FIP4, RP11-10A2.1, CSMD1, SALL3,
ONECUT2, SLC5A12, TIGD3, SLC30A8, CBL, SLC39A12, TTLL2, MARK2P11, WDR72, COL6A5, ANKRD34C, SVOPL, NR6A1, ATP2B3, AC000374.1, TARM1, SCN11A, RP11-191H23.1, MGAT5B, MYO5B, DRD5, NETO1, SALL4, NPB, OTP,
TPM3P9, GPR63, KCNH8, C4orf50, WNT8A, TEX15, C18orf63, XKR7, SLCO1B1, AFF2, ZNF804B, RP11-309L24.6, ST8SIA3, PHF21B, GLYATL1P1, DDX18, CHST9, TUBB8P7, GAD1, DAZL, DNAH6, GRIN2B, MYO3A, POTEI, RBM23,
DHDH, ANKEF1, ADAM18, FAM184A, GRM8, JAKMIP2, LHX5, ADARB2, NLRP7, TCP11X2, SPATA31D5P, PAPOLB, C1orf87, RP4-791C19.1, PLCH1, TMPRSS11F, CFHR4, RGS13, LIN28B, CCDC178, ANKRD31, FAM181B, FIRRM, TENT5D, SGPP2,
USH2A, RP1-274L7.4, ASXL3, DNAH14, HOXB13, PLA2G12B, ZNF280B, CYP4A22, POU6F2, CYSLTR2, ARMC3, SLC24A5, PHACTR4, LMX1B, ZNF114, ZIC3, GOLGA8CP, CFAP65, TUBBP5, FMR1NB, RSPH10B2, GRID2, KCNH5, KCNK10, ACTR3BP2,
SLC25A5P4, HIC2, SLITRK2, PLPPR1, OR5BH1P, RP11-626K17.5, C2orf15, GPRC6A, DSG4, SCN10A, ZNF101P1, GABRB3, ZNF355P, RP11-465B22.3, CCNYL2, RP11-536C10.10, SLITRK5, SPC25, SERPINI2, LRRC9, FAM234B, RP11-1134I14.2, SMARCC1, HRG, DRC7,
MUC7, RP6-43L17.2, RNASE9, PLCXD1, SRSF12, HTR3C, SLC17A3, RP6-22P16.1, NOS1AP, MTND4P27, ARHGAP42P1, GXYLT1P3, BRS3, RP11-448K10.1, TEX14, ANKRD34B, TRIML2, ADAM2, NPBWR1, RP11-234B24.5, DACH2, RP13-395E19.4, FCRL3, SPO11, CDH7,
NHLH2, CYP7A1, C2orf78, CHRNA7, RP11-1E11.2, HSPD1P10, FAM241B, GNL2P1, BNIP3P41, GABRR3, AC105342.1, RP11-618I10.2, SYT3, TRPC5, MMS22L, TEX19, SINHCAF, CTC-499B15.1, CFHR5, CHIAP2, PCYT1B, FAM169A, STRBP, RP11-331G2.6, SCML2,
PAX9, TEKT3, DNAH10, PCDH15, RP11-341D18.2, OR2H1, NPVF, GABRG1, PAK5, PHACTR3, GABRA2, RAB6D, TMPRSS3, XRCC2, TRPC7, CRYBB2, GLYATL1, RFX4, LRRIQ1, DPF2, DNAH8, TDRD15, THAP12P5, GK2, CTAGE16P,
FCRL4, SPATA16, DCC, ZNF733P, DSG2, ABI2, U82695.5, ANKRD18B, MORC1, CYLC1, CCDC187, ALOXE3, GALNTL5, HHLA1, HYDIN, HMGB1P26, ERICH5, RAD51AP2, USP6NL, KCNG3, SKA1, DEUP1, ZNF391, SLC18A1, GRM4,
VANGL2, CCDC144NL, NHLH1, FAM117B, AP000593.5, CRYBA4, AC010980.2, LRTM3, SLC15A5, USP8P1, CNGB3, FRG2DP, TOPAZ1, MC2R, KRT222, HSPA4L, DCAF4L2, ZKSCAN3, ASGR1, SLCO1A2, CNPY1, ZNF965P, DNMT3B, GRM5, PLCXD2

Transcription factor: LHX8 (LIM homeobox 8)
